# Charcot-Marie-Tooth disease type 4F

Organism: Rattus norvegicus
Source: Rat Genome Database disease ontology annotations
Evidence codes: ISO sequence orthology

A Charcot-Marie-Tooth disease type 4 that has material basis in homozygous or compound heterozygous mutation in the periaxin gene (PRX) on chromosome 19q13.

Genes annotated directly (1):
- Prx (periaxin): ISO from OMIM; ISO from ClinVar PMID:11133365

Identifier: DOID:0110193
Synonyms: Charcot-Marie-Tooth disease, demyelinating, type 4F; CMT4F
Parent terms: is a Charcot-Marie-Tooth disease type 4; is a autosomal recessive disease
